microRNA set: Slc31a1
Species: Mus musculus
Database: miEAA, miRTarBase mature

microRNAs (4):
- mmu-miR-15a-5p
- mmu-miR-297a-5p
- mmu-miR-324-3p
- mmu-miR-541-5p
